# SW1990

Organism: Homo sapiens
Source: Harmonizome dataset CCLE Cell Line Gene Mutation Profiles
Set type: cell line
Association: gene-cell line associations by mutation of gene in cell line
Measurement: gene mutation by hybrid capture sequencing

Genes (34):
- ADAM17 (ADAM metallopeptidase domain 17)
- ADGRG4 (adhesion G protein-coupled receptor G4)
- AKAP12 (A-kinase anchoring protein 12)
- AKAP9 (A-kinase anchoring protein 9)
- ALPK2 (alpha kinase 2)
- CDC5L (cell division cycle 5 like)
- CDK20 (cyclin dependent kinase 20)
- CHD1 (chromodomain helicase DNA binding protein 1)
- CYFIP1 (cytoplasmic FMR1 interacting protein 1)
- CYP1A2 (cytochrome P450 family 1 subfamily A member 2)
- DNMT3B (DNA methyltransferase 3 beta)
- GLI3 (GLI family zinc finger 3)
- HBD (hemoglobin subunit delta)
- JAK3 (Janus kinase 3)
- KRAS (KRas proto-oncogene, GTPase)
- NCAM1 (neural cell adhesion molecule 1)
- NCOA3 (nuclear receptor coactivator 3)
- NIPBL (NIPBL cohesin loading factor)
- NPM1 (nucleophosmin 1)
- NR1H2 (nuclear receptor subfamily 1 group H member 2)
- NUDT11 (nudix hydrolase 11)
- PAX3 (paired box 3)
- PEAK1 (pseudopodium enriched atypical kinase 1)
- RPS6KA5 (ribosomal protein S6 kinase A5)
- RPS6KB1 (ribosomal protein S6 kinase B1)
- STAG3 (STAG3 cohesin complex component)
- STARD3 (StAR related lipid transfer domain containing 3)
- STK31 (serine/threonine kinase 31)
- TGS1 (trimethylguanosine synthase 1)
- THRAP3 (thyroid hormone receptor associated protein 3)
- TRIM33 (tripartite motif containing 33)
- TTN (titin)
- WNK4 (WNK lysine deficient protein kinase 4)
- ZAP70 (zeta chain of T cell receptor associated protein kinase 70)
